Organism: Mus musculus
Source: Alliance of Genome Resources curated wild-type expression
Aspect: anatomical structure
Further genes annotated only to more specific terms: 8527

Genes expressed here (2):
- Nme1 (NME/NM23 nucleoside diphosphate kinase 1): (TS23, RNA in situ) PMID:12383506
- Sox8 (SRY (sex determining region Y)-box 8): (TS17, knock-in reporter) PMID:11564878

Structure: sensory organ
Identifier: EMAPA:35955
Parent terms: is a sensory organ system; is a organ
Child terms with annotated genes: ear (3191); eye (6731); nose (4024); sensory organ epithelium (4020); sensory organ mesenchyme (396); sensory organ cartilage (528)
